# arista lateral

Organism: Drosophila melanogaster
Source: FlyBase phenotype annotations (phenotypic class, or the anatomical structure affected)

A bristle-like, non-innervated outgrowth of the arista central core. Each lateral is formed from the outgrowth of a single polyploid central core cell. They extend both anteriorly and posteriorly, with 8-11 long laterals and 5-7 smaller laterals present.

Genes whose perturbation gives this phenotype (6):
- fz (frizzled): fz<30> PMID:28258110
- ovo (ovo): ovo<PL107> PMID:12915226
- Diap1 (Death-associated inhibitor of apoptosis 1): Diap1<th-1> PMID:15464574
- Gug (Grunge): Gug<Eal15> (somatic clone) PMID:16624911
- Asx (Additional sex combs): Asx<ku256> (somatic clone) PMID:17654717
- Bsb (Blunt short bristle): Bsb<2> PMID:12070612

Identifier: FBbt:00005913
Parent terms: is a trichome; part of arista
